MHC protein complex
Homo sapiens, Enrichr library Jensen COMPARTMENTS

Set type: proteins located in a subcellular compartment
Resource: http://compartments.jensenlab.org/

Genes (18):
- HLA-DRB1 (major histocompatibility complex, class II, DR beta 1)
- HLA-E (major histocompatibility complex, class I, E)
- HLA-A (major histocompatibility complex, class I, A)
- HLA-DRB5 (major histocompatibility complex, class II, DR beta 5)
- HLA-B (major histocompatibility complex, class I, B)
- B2M (beta-2-microglobulin)
- HLA-DQA2 (major histocompatibility complex, class II, DQ alpha 2)
- HLA-DPA1 (major histocompatibility complex, class II, DP alpha 1)
- HLA-DPB1 (major histocompatibility complex, class II, DP beta 1)
- HLA-DOA (major histocompatibility complex, class II, DO alpha)
- HLA-DMB (major histocompatibility complex, class II, DM beta)
- HLA-C (major histocompatibility complex, class I, C)
- HLA-DMA (major histocompatibility complex, class II, DM alpha)
- MR1 (major histocompatibility complex, class I-related)
- HLA-G (major histocompatibility complex, class I, G)
- HLA-DRA (major histocompatibility complex, class II, DR alpha)
- HLA-DOB (major histocompatibility complex, class II, DO beta)
- CD74 (CD74 molecule)
